Organism: Homo sapiens
Source: Enrichr library Enrichr Users Contributed Lists 2020
Set type: gene lists contributed by users
Resource: https://maayanlab.cloud/Enrichr

Genes (213):
ABHD11, ACADSB, ACTR3B, ACY1, ADAM17, ALDH5A1, ALG10, ALG10B, ALG6, ANO10, APOBEC3B, APOBEC3D, APOBEC3F, APOBEC3G, APOBEC3H, ARF4, ARRDC4, ASNS, ATF5, ATG10, B4GALT3, BAMBI, BATF3, BBOF1, BCAT2,
BCKDHB, BRPF3, BTBD10, C5, CAMLG, CCNG1, CCPG1, CDCA3, CDCA7L, CDR1, CDRT4, CEBPB, CENPL, CEP19, CHID1, CIRBP, COL15A1, COQ2, CPSF3, CPT2, CR2, CSGALNACT2, CSTF2T, CTH, DBNL,
DHFR, DHFR2, DNAJC12, DPH6, DTD2, DUT, EEF2KMT, EIF1B, ELAC1, EME1, ERI2, ETFB, EXO1, FAM86B1, FAM86B2, FANCA, FANCF, FEM1C, FERMT2, FOXRED1, GALE, GALNT12, GATA3, GCDH, GCLM,
GDF15, GOLGA5, GTF2IRD2, GTF2IRD2B, HGS, HIBADH, HMGCR, HMOX1, HNRNPM, HPDL, HRK, HSD17B8, IFNGR1, IFRD1, IL1A, INHBE, INTS3, JMY, JUN, KCNAB2, KCTD13, KDM7A, KLF10, KLHL6, KRI1,
LCMT2, LCORL, LRRC49, LRRCC1, MARVELD1, MCM10, MCUB, MPP7, MSMO1, MTHFD1, NAT10, NAV1, NBEAL2, NCALD, NCAPD3, NDUFAF1, NDUFAF3, NFYB, NPC1, NSMCE1, NUCB2, OSGEP, OXCT1, PCYOX1L, PDGFRA,
PDGFRL, PFAS, PIGM, PLAT, PLEK, PMS2, POGLUT1, POLD1, POLD2, POLE, POLR2L, PRIM1, PRMT6, PSAT1, PTCD2, PTCH1, PTGER4, PXMP2, QTRT1, RAD54B, RAD9B, RANBP6, RFT1, RGS13, RILPL2,
RNASEH1, RNFT2, RUMY1, RUMY2, RUMY3, RUMY4, RUVBL1, RWDD2B, SAT1, SEC24D, SERPINE2, SERTAD3, SESN2, SFXN2, SIRT1, SLC1A4, SLC2A1, SLC38A2, SLC39A9, SLC3A2, SLC68A1, SLC7A11, SLC7A5, SLCO2B1, SPIC,
SPNS2, SPX, SRR, SRSF2, STAM2, STK40, STRADB, SVBP, TADA2A, TFPI, TIMM21, TIMMDC1, TKFC, TMEM14A, TMEM198B, TMEM203, TMTC4, TNFSF10, TOR1B, TRIB3, TRIM16, TRIM16L, TRIM66, TRIP13, TSC2,
TSPYL4, TXLNB, UHRF1, ULBP1, ULBP2, ULBP3, UROS, UTP20, VPS25, VPS52, XPOT, ZDHHC12, ZNF804A

Gene list: ordenador patata
